microRNA set: KDM2B
Species: Homo sapiens
Database: miEAA, NPInter mature

microRNAs (45):
- hsa-miR-33a-3p
- hsa-miR-1271-5p
- hsa-miR-548x-3p
- hsa-miR-30d-3p
- hsa-miR-548d-3p
- hsa-miR-373-3p
- hsa-miR-153-3p
- hsa-miR-181a-3p
- hsa-miR-96-3p
- hsa-miR-502-3p
- hsa-miR-4262
- hsa-miR-30b-3p
- hsa-miR-570-3p
- hsa-miR-1323
- hsa-miR-33b-3p
- hsa-miR-4261
- hsa-miR-181d-5p
- hsa-miR-491-3p
- hsa-miR-216b-5p
- hsa-miR-3200-3p
- hsa-miR-3128
- hsa-miR-616-3p
- hsa-miR-200a-3p
- hsa-miR-513a-3p
- hsa-miR-182-3p
- hsa-miR-548o-3p
- hsa-miR-586
- hsa-miR-31-3p
- hsa-miR-141-3p
- hsa-miR-30a-3p
- hsa-miR-582-3p
- hsa-miR-216a-3p
- hsa-miR-181c-3p
- hsa-miR-338-3p
- hsa-miR-30e-3p
- hsa-miR-448
- hsa-miR-30c-1-3p
- hsa-miR-4327
- hsa-miR-181b-5p
- hsa-miR-675-3p
- hsa-miR-371a-3p
- hsa-miR-324-3p
- hsa-miR-1915-3p
- hsa-miR-873-5p
- hsa-miR-302a-3p
